TTBK1 (tau tubulin kinase 1)
Homo sapiens, KEA3, ARCHS4.coexp library

Content: genes co-expressed with the kinase across public RNA-seq samples

Co-expressed genes (300):
ABCA2, ABR, ACAP3, ADAM11, ADCY1, ADCY5, ADGRB1, ADGRB2, ADGRL1, ADORA1, AGAP1, AGAP2, AK5, ANK2, ANKRD24, APBA1, APBB1, APC2, APLP1, ARHGAP33, ARHGDIG, ARHGEF25, ARHGEF4, ARHGEF9, ARNT2,
ASPHD1, ASPNAT, ATCAY, ATN1, ATP13A2, ATP1A2, ATP1A3, ATP2B2, ATP2B3, ATP6V0A1, ATP9A, B3GAT1, B4GALNT4, BRSK1, BRSK2, BSN, CA11, CACNG3, CACNG7, CADM3, CADM4, CALM3, CAMK2A, CAMK2B, CAMK2N1,
CAMKK1, CAMKK2, CAMKV, CAMTA2, CASKIN1, CBARP, CDH22, CDK18, CDK5R2, CELF3, CEND1, CEP170B, CERS1, CHD5, CHRM1, CHRNB2, CHST1, CLIP3, CLSTN1, CLSTN3, CNTNAP1, CORO2B, CPLX1, CPLX2, CRTC1,
CTIF, CTNND2, CTXN1, DDN, DGKZ, DIRAS1, DIRAS2, DLG4, DLGAP1, DLGAP3, DNAJB2, DNAJC6, DNM1, DOCK3, DUSP8, ELAVL3, ELFN2, ENO2, ENTREP2, EPB41L1, EVI5L, FAIM2, FAM131B, FAM163B, FAM168A,
FAM219A, FBXL16, FBXO41, GABBR1, GABBR2, GABRD, GALNT17, GALNT9, GAS7, GDF1, GDI1, GIT1, GNAO1, GNG7, GPR162, GRIK5, GRIN1, GRIN2C, HAPLN4, HCN2, HPCA, HPCAL4, HRH3, IDS, IGSF8,
IQSEC2, IQSEC3, JPH3, JPH4, KBTBD11, KCNA2, KCNC1, KCNC3, KCNH3, KCNJ4, KCNJ9, KCNQ2, KCNS1, KCNT1, KCTD17, KIAA0513, KIF1A, KIF3C, KIF5A, KIF5C, KIFC2, KLC2, KNDC1, LGI3, LHFPL4,
LINGO1, LMTK1, LMTK3, LRP3, LRRC4B, LRTM2, LYNX1, MAP1A, MAP3K10, MAPK8IP1, MAPK8IP2, MAPK8IP3, MAPRE3, MAPT, MBP, MCF2L, MEGF8, MGAT3, MGAT5B, MOBP, MPPED1, MTSS2, MTURN, NAPB, NCDN,
NCS1, NDRG2, NDRG4, NFASC, NGEF, NLGN2, NMNAT2, NPTX1, NPTXR, NRGN, NRXN2, NSG2, NSMF, NXPH3, NYAP1, OLFM1, OPCML, PACSIN1, PALM, PAQR6, PDE1B, PDE2A, PDXP, PDZD4, PGBD5,
PHF24, PHYHIP, PI4KA, PIANP, PIP4K2B, PIP5K1C, PITPNM3, PKD1, PLEKHB1, PNCK, PNMA8B, PPFIA3, PPFIA4, PPP2R2C, PPP2R5B, PPP3R1, PRKAR1B, PRKCG, PRR36, PRRT1, PRRT2, PSD, PSD3, PTPN5, RAB11FIP4,
RAB3A, RAB6B, RAP1GAP, RAPGEF4, RASD2, RASGRF1, RBFOX1, RBFOX3, REEP2, RIMS3, RIMS4, RNF112, RPH3A, RUNDC3A, RUSC2, SBF1, SCAMP5, SCN2B, SCN4B, SEPTIN3, SEPTIN4, SEPTIN5, SEZ6L2, SHANK1, SHC3,
SLC12A5, SLC17A7, SLC22A17, SLC25A22, SLC25A23, SLC4A3, SLC6A17, SLC8A2, SMIM10L2A, SMIM10L2B, SNAP91, SNCB, SNPH, SPTAN1, SPTBN2, SPTBN4, SRCIN1, STMN3, STX1A, STX1B, STXBP1, SULT4A1, SV2A, SV2B, SYN1,
SYN2, SYNGAP1, SYNGR1, SYP, SYT11, SYT7, TAFA5, TEF, THRA, TMEM130, TMEM151A, TMEM151B, TMEM179, TMEM278, TMEM59L, TMOD2, TNK2, TOM1L2, TPPP, TUBB4A, UNC13A, UNC5A, VAMP2, VSTM2L, WNK2
